Organism: Homo sapiens
Source: Harmonizome dataset Reactome Pathways
Set type: pathway
Association: protein-pathway associations from curated pathways
Measurement: association by literature curation

Genes (15):
- DCP1A (decapping mRNA 1A)
- DCP1B (decapping mRNA 1B)
- DCP2 (decapping mRNA 2)
- DDX6 (DEAD-box helicase 6)
- EDC3 (enhancer of mRNA decapping 3)
- EDC4 (enhancer of mRNA decapping 4)
- LSM1 (LSM1 homolog, mRNA degradation associated)
- LSM2 (LSM2 homolog, U6 small nuclear RNA and mRNA degradation associated)
- LSM3 (LSM3 homolog, U6 small nuclear RNA and mRNA degradation associated)
- LSM4 (LSM4 homolog, U6 small nuclear RNA and mRNA degradation associated)
- LSM5 (LSM5 homolog, U6 small nuclear RNA and mRNA degradation associated)
- LSM6 (LSM6 homolog, U6 small nuclear RNA and mRNA degradation associated)
- LSM7 (LSM7 homolog, U6 small nuclear RNA and mRNA degradation associated)
- PATL1 (PAT1 homolog 1, processing body mRNA decay factor)
- XRN1 (5'-3' exoribonuclease 1)

Gene list: mRNA decay by 5' to 3' exoribonuclease
Link: http://www.reactome.org/PathwayBrowser/#/R-HSA-430039
